Organism: Homo sapiens
Source: Harmonizome dataset COMPARTMENTS Text-mining Protein Localization Evidence Scores
Set type: cellular component
Association: protein-cellular component associations from automated text-mining of biomedical literature
Measurement: association by text-mining

Genes (15):
PLA2G1B, NRXN1, ADGRL3, ADGRL2, PLA2G2A, ZNF79, SCTR, HRH1, BPI, F10, SYN1, LATS1, CA4, IGHV3-30, NPHS1

Gene list: other organism presynaptic membrane
A presynaptic membrane that is part of another organism, i.e. a secondary organism with which the first organism is interacting. A presynaptic membrane is specialized area of membrane of the axon terminal that faces the plasma membrane of the neuron or muscle fiber with which the axon terminal establishes a synaptic junction; many synaptic junctions exhibit structural presynaptic characteristics, such as conical, electron-dense internal protrusions, that distinguish it from the remainder of the axon plasma membrane. (Gene Ontology, GO_0072556)
